# negative regulation of potassium ion transmembrane transport

Organism: Macaca mulatta
Source: Gene Ontology annotations
Aspect: biological process
Evidence codes: IEA electronic annotation

Any process that stops, prevents or reduces the frequency, rate or extent of potassium ion transmembrane transport.

Genes annotated directly (3):
- KCNH2 (potassium voltage-gated channel subfamily H member 2): involved in, IEA
- NEDD4L (NEDD4 like E3 ubiquitin protein ligase): involved in, IEA
- KCNE5 (potassium voltage-gated channel subfamily E regulatory subunit 5): involved in, IEA

Further genes annotated to more specific terms (3):
- KCNE3 (potassium voltage-gated channel subfamily E regulatory subunit 3)
- NEDD4 (NEDD4 E3 ubiquitin protein ligase)
- WWP2 (WW domain containing E3 ubiquitin protein ligase 2)

Identifier: GO:1901380
Synonyms: down regulation of potassium ion transmembrane transport; down-regulation of potassium ion transmembrane transport; downregulation of potassium ion transmembrane transport; negative regulation of potassium ion membrane transport
Parent terms: is a negative regulation of potassium ion transport; is a regulation of potassium ion transmembrane transport; is a negative regulation of cation transmembrane transport
Regulates: negatively regulates potassium ion transmembrane transport
Child terms with annotated genes: negative regulation of potassium ion export across plasma membrane (6)
